# Fascioliasis

Organism: Homo sapiens
Source: Enrichr library Rare Diseases GeneRIF Gene Lists
Set type: genes associated with a disease
Resource: https://www.ncbi.nlm.nih.gov/gene/about-generif

Genes (17):
CDKN2A, CDKN2B, LGALS3, MIR21, MLH1, MSH2, PDCD4, PPIA, PRDM2, PRKAR1A, RUNX3, TACSTD2, TFF1, TFF2, TFF3, TMSB10, TP53
